Organism: Rattus norvegicus
Source: Gene Ontology annotations
Aspect: biological process
Evidence codes: IBA biological aspect of ancestor

Genes annotated directly (1):
- Psmc3ip (PSMC3 interacting protein): involved in, IBA

GO term: meiotic joint molecule formation
The conversion of the paired broken DNA and homologous duplex DNA into a four-stranded branched intermediate, known as a joint molecule, formed during meiotic recombination. These joint molecules contain Holliday junctions on either side of heteroduplex DNA.
Identifier: GO:0000709
Parent terms: is a meiotic cell cycle process; part of reciprocal meiotic recombination
